Organism: Homo sapiens
Source: Harmonizome dataset GO Cellular Component Annotations 2023
Set type: cellular component
Association: gene-cellular component associations from curated gene annotations
Measurement: association by literature curation

Genes (22):
DYNC1LI1, DYNLT2, DYNC2LI1, DYNLT1, TPR, DYNLT3, SNX4, DYNLT4, NUDCD3, DYNLL1, DYNC1I1, DYNC2H1, DYNC2I1, DYNLRB1, DYNLT5, DYNC1I2, DYNLT2B, DYNC1LI2, DYNC1H1, DYNC2I2, DYNLL2, DYNLRB2

Gene list: cytoplasmic dynein complex
Any dynein complex that catalyzes movement along a cytoplasmic microtubule; cytoplasmic dynein complexes participates in many transport activities in eukaryotes, such as mRNA localization, intermediate filament transport, nuclear envelope breakdown, apoptosis, transport of centrosomal proteins, mitotic spindle assembly, virus transport, kinetochore functions, and movement of signaling and spindle checkpoint proteins. Subunits associated with the dynein heavy chain mediate association between dynein heavy chain and cargoes,and may include light chains and light intermediate chains. (Gene Ontology, GO_0005868)
Link: http://amigo.geneontology.org/amigo/term/GO:0005868
